Organism: Candida dubliniensis CD36
Source: Gene Ontology annotations
Aspect: molecular function
Evidence codes: IEA electronic annotation

Genes annotated directly (3):
- CD36_84840 (uncharacterized protein): enables, IEA
- CDH1 (Cdh1p): enables, IEA
- MAD2 (spindle checkpoint protein): enables, IEA

GO term: anaphase-promoting complex binding
Binding to an anaphase-promoting complex. A ubiquitin ligase complex that degrades mitotic cyclins and anaphase inhibitory protein, thereby triggering sister chromatid separation and exit from mitosis.
Identifier: GO:0010997
Synonyms: APC binding
Parent terms: is a protein-containing complex binding
